Organism: Homo sapiens
Source: Probes & Drugs

Targets (6):
- JAK1 (Janus kinase 1): inhibitor; biochemical pActivity 8.62
- JAK2 (Janus kinase 2): inhibitor; biochemical pActivity 8.68; cellular pActivity 7.56
- JAK3 (Janus kinase 3): inhibitor; biochemical pActivity 8.07; cellular pActivity 7.89
- LCK (LCK proto-oncogene, Src family tyrosine kinase): biochemical pActivity 5.24
- STAT3 (signal transducer and activator of transcription 3): cellular pActivity 7.4
- TYK2 (tyrosine kinase 2): inhibitor; biochemical pActivity 7.54

Compound: delgocitinib
